Organism: Homo sapiens
Source: Harmonizome dataset CTD Gene-Chemical Interactions
Set type: chemical
Association: gene-chemical associations by manual literature curation
Measurement: association by literature curation

Genes (16):
- IL13 (interleukin 13)
- IL6 (interleukin 6)
- SLC27A1 (solute carrier family 27 member 1)
- PRKCE (protein kinase C epsilon)
- IFNG (interferon gamma)
- TNF (tumor necrosis factor)
- HSPD1 (heat shock protein family D (Hsp60) member 1)
- BCAM (basal cell adhesion molecule (Lutheran blood group))
- CDC42BPA (CDC42 binding protein kinase alpha)
- MAP2K5 (mitogen-activated protein kinase kinase 5)
- HP (haptoglobin)
- HMOX1 (heme oxygenase 1)
- CYP2E1 (cytochrome P450 family 2 subfamily E member 1)
- IL5 (interleukin 5)
- CRP (C-reactive protein)
- CYP1A1 (cytochrome P450 family 1 subfamily A member 1)

Gene set: vinylidene chloride
Link: http://ctdbase.org/detail.go?type=chem&acc=C029297
